Structure: adult antennal lobe projection neuron VA2 adPN
Species: Drosophila melanogaster
Database: Alliance of Genome Resources curated wild-type expression
Description: Adult uniglomerular antennal lobe projection neuron from the ad neuroblast lineage with dendrites that mainly innervate antennal lobe glomerulus VA2. It is born from the 14th division of neuroblast ALad1 during embryogenesis (Yu et al., 2010). There is one of these per hemisphere, it fasciculates with the medial antennal lobe tract and it is cholinergic (Bates et al., 2020).
Identifier: FBbt:00067352
Synonyms: VA2 adPN; VA2_adPN
Parent terms: is a persistent antennal lobe projection neuron; is a adult olfactory projection neuron; is a antennal lobe projection neuron to mushroom body; is a adult antennal lobe projection neuron to lateral horn; is a adult cholinergic neuron; is a adult uniglomerular antennal lobe projection neuron adPN

Genes expressed here (1):
- acj6 (abnormal chemosensory jump 6): (adult stage, in situ reporter) PMID:20808769
